Gene set: stk24a
Species: Danio rerio
Database: FishEnrichr library GO Biological Process 2018
Set type: genes annotated to a Gene Ontology biological process

Genes (53):
- stk25a (serine/threonine kinase 25a)
- pim2 (Pim-2 proto-oncogene, serine/threonine kinase)
- cdk1 (cyclin dependent kinase 1)
- pak2a (p21 protein (Cdc42/Rac)-activated kinase 2a)
- map4k3a (mitogen-activated protein kinase kinase kinase kinase 3a)
- si:ch211-122l14
- pim3 (Pim-3 proto-oncogene, serine/threonine kinase)
- stk25b (serine/threonine kinase 25b)
- nek12 (NIMA-related kinase 12)
- pimr175 (Pim proto-oncogene, serine/threonine kinase, related 175)
- pimr197 (Pim proto-oncogene, serine/threonine kinase, related 197)
- pimr169 (Pim proto-oncogene, serine/threonine kinase, related 169)
- brinp3a
- pimr177 (Pim proto-oncogene, serine/threonine kinase, related 177)
- stradb (STE20 related adaptor beta)
- h2af1al (H2A histone family member 1a like)
- ccnb1 (cyclin B1)
- pimr188 (Pim proto-oncogene, serine/threonine kinase, related 188)
- ccna1 (cyclin A1)
- si:dkey-58i8
- pak4 (p21 protein (Cdc42/Rac)-activated kinase 4)
- cltcb (clathrin, heavy chain b (Hc))
- map4k3b (mitogen-activated protein kinase kinase kinase kinase 3b)
- pak2b (p21 protein (Cdc42/Rac)-activated kinase 2b)
- ccng2 (cyclin G2)
- recql5 (RecQ helicase-like 5)
- fbxo43 (F-box protein 43)
- cenpw (centromere protein W)
- cdk8 (cyclin dependent kinase 8)
- ccng1 (cyclin G1)
- pimr191 (Pim proto-oncogene, serine/threonine kinase, related 191)
- si:ch1073-526c11
- cks1b (CDC28 protein kinase regulatory subunit 1B)
- mink1 (misshapen-like kinase 1)
- ccna2 (cyclin A2)
- brinp3b (BMP/retinoic acid inducible neural specific 3b)
- pimr196 (Pim proto-oncogene, serine/threonine kinase, related 196)
- si:dkey-58b18
- nek4 (NIMA-related kinase 4)
- cltca (clathrin, heavy chain a (Hc))
- si:ch211-160d20
- rae1 (ribonucleic acid export 1)
- etv5b (ETS variant transcription factor 5b)
- brca2 (BRCA2 DNA repair associated)
- wnt4b (wingless-type MMTV integration site family, member 4b)
- si:dkey-40m6
- ccnb2 (cyclin B2)
- ube2ib (ubiquitin-conjugating enzyme E2Ib)
- ccnb3 (cyclin B3)
- pimr187 (Pim proto-oncogene, serine/threonine kinase, related 187)
- pimr179 (Pim proto-oncogene, serine/threonine kinase, related 179)
- pmaip1 (phorbol-12-myristate-13-acetate-induced protein 1)
- pimr186 (Pim proto-oncogene, serine/threonine kinase, related 186)
